# PMC9724253-12920 2022 1407 MOESM1 ESM.pdf-55-ZNF776 ZNF776

Organism: Homo sapiens
Source: Enrichr library Rummagene transcription factors
Set type: gene sets mined from supplementary tables of open-access papers
Resource: https://rummagene.com/

Genes (27):
ABRA ADHFE1 DNASE1L2 GPER1 H2AB1 H2AB2 H2AB3 HTR3A INHBB MOGAT2 MYORG NUDT9 OPCML PITPNB POM121 POM121B POM121C RAB42 RIC1 SETD1A SH3KBP1 SLC5A10 SMR3B SUPT6H TBR1
TOP1MT ZNF821

Study: PMC9724253
